Organism: Drosophila melanogaster
Source: FlyBase gene groups

Members (27):
PH4alphaPV, CG32201, CG31371, PH4alphaSG2, PH4alphaNE3, CG18231, CG18234, CG31021, PH4alphaMP, CG18233, CG15539, Hph, PH4alphaSG1, CG11828, sud1, CG31016, CG32199, PH4alphaNE2, CG31524, PH4alphaNE1, CG18749, CG31013, PH4alphaEFB, CG34345, CG9698,
CG4174, CG15864

Gene group: Peptidyl-proline dioxygenases (PPDOX)
Identifier: FBgg0001042
Parent terms: subgroup of 2-oxoglutarate-dependent dioxygenases (OXRPMO2O)
